Organism: Mus musculus
Source: Mouse Genome Informatics, Mammalian Phenotype annotations of single-gene genotypes
Further genes annotated only to more specific terms: 2764

Genes whose perturbation gives this phenotype (140):
- Col12a1 (collagen, type XII, alpha 1): Col12a1<tm1Debi>/Col12a1<tm1Debi> PMID:21670218
- Baiap2 (brain-specific angiogenesis inhibitor 1-associated protein 2): Baiap2<Gt(XG757)Byg>/Baiap2<Gt(XG757)Byg> PMID:28067313
- Irf6 (interferon regulatory factor 6): Irf6<clft1>/Irf6<clft1> PMID:20196077
- Mitf (melanogenesis associated transcription factor): Mitf<Mi>/Mitf<Mi> PMID:4392283
- Ids (iduronate 2-sulfatase): Ids<tm1Muen>/Y PMID:16505002; Ids<tm1Muen>/Y PMID:17876721
- Schip1 (schwannomin interacting protein 1): Schip1<Gt(ROSA)77Sor>/Schip1<Gt(ROSA)77Sor> PMID:17143286
- Wwtr1 (WW domain containing transcription regulator 1): Wwtr1<tm1Whun>/Wwtr1<tm1Whun> PMID:17251353
- Rarb (retinoic acid receptor, beta): Rarb<tm1Mma>/Rarb<tm1Mma> PMID:9240560
- Ptpn2 (protein tyrosine phosphatase, non-receptor type 2): Ptpn2<tm1Mtr>/Ptpn2<tm1Mtr> PMID:22590589; Ptpn2<tm2.1Ttig>/Ptpn2<tm2.1Ttig> PMID:22590589
- Hoxa3 (homeobox A3): Hoxa3<tm1Mrc>/Hoxa3<tm1Mrc> PMID:1673020
- Zfand5 (zinc finger, AN1-type domain 5): Zfand5<Gt(ROSA)72Sor>/Zfand5<Gt(ROSA)72Sor> PMID:17143286
- Nipbl (NIPBL cohesin loading factor): Nipbl<tm1.2Hpt>/Nipbl<+> PMID:24700590
- Ssbp3 (single-stranded DNA binding protein 3): Ssbp3<Gt(XB276)Byg>/Ssbp3<Gt(XB276)Byg> PMID:16864769
- Rara (retinoic acid receptor, alpha): Rara<tm1Ipc>/Rara<tm1Ipc> PMID:7607067; Rara<tm1Ipc>/Rara<tm1Ipc> PMID:9240560
- Elp1 (elongator complex protein 1): Elp1<tm1.2Id>/Elp1<tm1.2Id> PMID:22922231; Elp1<tm1.1Id>/Elp1<tm1.2Id> PMID:22922231
- Hoxa2 (homeobox A2): Hoxa2<tm1.2Fmr>/Hoxa2<tm1.2Fmr> PMID:11857791; Hoxa2<tm2Fmr>/Hoxa2<tm2Fmr> PMID:11857792; Hoxa2<tm2.1Fmr>/Hoxa2<tm2.1Fmr> PMID:11857792
- Sh3bp2 (SH3-domain binding protein 2): Sh3bp2<tm1.1Ics>/Sh3bp2<tm1.1Ics> PMID:25705883
- Ece1 (endothelin converting enzyme 1): Ece1<tm1Reh>/Ece1<tm1Reh> PMID:9449665
- Sparc (secreted acidic cysteine rich glycoprotein): Sparc<tm1Hwe>/Sparc<tm1Hwe> PMID:10749571
- Runx2 (runt related transcription factor 2): Runx2<tm1Ldq>/Runx2<tm1Ldq> PMID:15007057
- Csf1r (colony stimulating factor 1 receptor): Csf1r<tm1Ers>/Csf1r<tm1Ers> PMID:11756160; Csf1r<tm1Ers>/Csf1r<tm1Ers> PMID:15312244
- Gbx2 (gastrulation brain homeobox 2): Gbx2<tm1.1Mrt>/Gbx2<tm1.2Alj> PMID:12367504
- ur (urogenital): ur/ur PMID:13525591
- Csgalnact1 (chondroitin sulfate N-acetylgalactosaminyltransferase 1): Csgalnact1<tm1.1Migar>/Csgalnact1<tm1.1Migar> PMID:30459452
- Csrnp1 (cysteine-serine-rich nuclear protein 1): Csrnp1<Gt(ROSA)80Sor>/Csrnp1<Gt(ROSA)80Sor> PMID:17143286
- Atp7a (ATPase, copper transporting, alpha polypeptide): Atp7a<Mo-dp>/Atp7a<+>; Atp7a<Mo-dp2>/Atp7a<+>
- Fstl1 (follistatin-like 1): Fstl1<tm1.1Ning>/Fstl1<tm1.1Ning> PMID:21482757
- Aktip (AKT interacting protein): Aktip<tm1a(EUCOMM)Hmgu>/Aktip<tm1a(EUCOMM)Hmgu> PMID:29635765
- Hapln1 (hyaluronan and proteoglycan link protein 1): Hapln1<tm1Nid>/Hapln1<tm1Nid> PMID:9988279
- Chuk (conserved helix-loop-helix ubiquitous kinase): Chuk<tm1.1Mpa>/Chuk<tm1.1Mpa> PMID:17351639
- Foxc1 (forkhead box C1): Foxc1<tm1Blh>/Foxc1<tm1Blh> PMID:9635428
- Ednrb (endothelin receptor type B): Ednrb<s-15DttMb>/Ednrb<s-15DttMb>; Ednrb<s-36Pub>/Ednrb<s-36Pub>
- Pdgfra (platelet derived growth factor receptor, alpha polypeptide): Pdgfra<tm1Sor>/Pdgfra<tm7Sor> PMID:11782318
- Tent5a (terminal nucleotidyltransferase 5A): Tent5a<m1Mhda>/Tent5a<m1Mhda> PMID:26803617
- Cbx2 (chromobox 2): Cbx2<tm1Cim>/Cbx2<tm1Cim> PMID:9043087
- Nkx3-2 (NK3 homeobox 2): Nkx3-2<tm1(cre)Wez>/Nkx3-2<tm1(cre)Wez> PMID:19208343
- Fam20c (FAM20C, golgi associated secretory pathway kinase): Fam20c<tm1Lex>/Fam20c<tm1Lex> PMID:22732358
- Slc39a4 (solute carrier family 39 (zinc transporter), member 4): Slc39a4<tm1Gka>/Slc39a4<+> PMID:17483098
- Gdf2 (growth differentiation factor 2): Gdf2<tm1Sjl>/Gdf2<tm1Sjl> PMID:22566602
- Shh (sonic hedgehog signaling molecule): Shh<tm3(cre)Chg>/Shh<tm3(cre)Chg> PMID:20400693
- Il10 (interleukin 10): Il10<tm1Cgn>/Il10<tm1Cgn> PMID:15362035
- sb (stub): sb/sb
- dmpy (dumpy): dmpy/dmpy PMID:7328306
- Arid5b (AT-rich interaction domain 5B): Arid5b<Gt(ROSA)75Sor>/Arid5b<Gt(ROSA)75Sor> PMID:17143286
- Rarg (retinoic acid receptor, gamma): Rarg<tm1Ipc>/Rarg<tm1Ipc> PMID:7607067; Rarg<tm1Ipc>/Rarg<tm1Ipc> PMID:9240560
- Bmp7 (bone morphogenetic protein 7): Bmp7<Tg(BCL2)114Cro>/Bmp7<Tg(BCL2)114Cro> PMID:9013703
- Ccn3 (cellular communication network factor 3): Ccn3<tm1Cabo>/Ccn3<+> PMID:18289368; Ccn3<tm1Cabo>/Ccn3<tm1Cabo> PMID:18289368; Ccn3<tm1.1Ecan>/Ccn3<tm1.1Ecan> PMID:19934377
- Col27a1 (collagen, type XXVII, alpha 1): Col27a1<tm1.2Rpbh>/Col27a1<tm1.2Rpbh> PMID:22206015
- Inpp5d (inositol polyphosphate-5-phosphatase D): Inpp5d<tm1Rkh>/Inpp5d<tm1Rkh> PMID:12161749
- Col1a1 (collagen, type I, alpha 1): Col1a1<Aga2>/Col1a1<+> PMID:18248096; Col1a1<tm1(tetO-Lin28a)Gqda>/Col1a1<+> PMID:20512147
- Dll3 (delta like canonical Notch ligand 3): Dll3<tm1Rbe>/Dll3<tm1Rbe> PMID:11923214; Dll3<pu>/Dll3<pu> PMID:11923214
- Ptch1 (patched 1): Ptch1<mes>/Ptch1<mes>
- Nog (noggin): Nog<tm1Amc>/Nog<tm1Amc> PMID:16712836
- Ror2 (receptor tyrosine kinase-like orphan receptor 2): Ror2<Tn(pb-ZG-s)1.1Mrc>/Ror2<Tn(pb-ZG-s)1.1Mrc> PMID:17572674
- Flvcr1 (feline leukemia virus subgroup C cellular receptor 1): Flvcr1<tm1Etol>/Flvcr1<tm1Etol> PMID:23187127
- Uros (uroporphyrinogen III synthase): Uros<tm1Cged>/Uros<tm1Cged> PMID:16314073
- Gli3 (GLI-Kruppel family member GLI3): Gli3<TgBR>/Gli3<TgBR> PMID:12112872; Gli3<TgBR>/Gli3<Xt> PMID:12112872
- Bmper (BMP-binding endothelial regulator): Bmper<tm1Emdr>/Bmper<tm1Emdr> PMID:18789316
- Ihh (Indian hedgehog): Ihh<tm1Amc>/Ihh<tm1Amc> PMID:10465785
- Runx3 (runt related transcription factor 3): Runx3<tm1Yg>/Runx3<tm1Yg> PMID:25605327
- Gt(ROSA)26Sor (gene trap ROSA 26, Philippe Soriano): Gt(ROSA)26Sor<tm1(DTA)Riet>/Gt(ROSA)26Sor<tm1(DTA)Riet> PMID:16791847
- Bpnt2 (3'(2'), 5'-bisphosphate nucleotidase 2): Bpnt2<tm1.2Aros>/Bpnt2<tm1.2Aros> PMID:30865697; Bpnt2<tm1.1Aros>/Bpnt2<tm1.1Aros> PMID:30865697
- Ext2 (exostosin glycosyltransferase 2): Ext2<tm1Werb>/Ext2<tm1Werb> PMID:16236767
- Eda (ectodysplasin-A): Eda<Ta>/Y PMID:13103353
- Plod3 (procollagen-lysine, 2-oxoglutarate 5-dioxygenase 3): Plod3<ugli>/Plod3<ugli> PMID:29208648
- Ano6 (anoctamin 6): Ano6<Gt(RRF355)Byg>/Ano6<Gt(RRF355)Byg> PMID:22936354
- Notch2 (notch 2): Notch2<tm1.1Hhtg>/Notch2<+> PMID:28856714
- Gsn (gelsolin): Gsn<tm1Djk>/Gsn<tm1Djk> PMID:10684249
- Tmem263 (transmembrane protein 263): Tmem263<em1Gww>/Tmem263<em1Gww> PMID:38241182
- Dbf (doublefoot): Dbf/Dbf<+> PMID:9758139
- Hi: Hi/Hi<+>; Hi/Hi
- Lif (leukemia inhibitory factor): Lif<tm1Stw>/Lif<tm1Stw> PMID:12591604
- Zmpste24 (zinc metallopeptidase, STE24): Zmpste24<tm1Sgy>/Zmpste24<tm1Sgy> PMID:20421363
- Ano5 (anoctamin 5): Ano5<em1Huyi>/Ano5<+> PMID:30712070
- Igf2 (insulin-like growth factor 2): Igf2<tm1Snha>/Igf2<+> PMID:21148188
- Wdr48 (WD repeat domain 48): Wdr48<Gt(CSD197)Byg>/Wdr48<+> PMID:24001775
- Col2a1 (collagen, type II, alpha 1): Col2a1<Rgsc856>/Col2a1<Rgsc856> PMID:21538020; Col2a1<Lpk>/Col2a1<+> PMID:22028304
- Amer1 (APC membrane recruitment 1): Amer1<tm1.2Nbar>/Y PMID:21571217
- Rel (Rel proto-oncogene, NFKB subunit): Rel<tm1Brv>/Rel<tm1Brv> PMID:9529314
- Fgfrl1 (fibroblast growth factor receptor-like 1): Fgfrl1<tm1.1Ptew>/Fgfrl1<tm1.1Ptew> PMID:19383940
- Ifitm5 (interferon induced transmembrane protein 5): Ifitm5<tm1Nha>/Ifitm5<tm1Nha> PMID:20838829
- Ext1 (exostosin glycosyltransferase 1): Ext1<tm1Dews>/Ext1<+> PMID:15777636
- Fbn1 (fibrillin 1): Fbn1<Tsk>/Fbn1<+> PMID:176891; Fbn1<tm1Hcd>/Fbn1<+> PMID:15254584; Fbn1<tm1Lper>/Fbn1<+> PMID:21152435
- Ank (progressive ankylosis): Ank<ank>/Ank<ank> PMID:7276519; Ank<tm1.1Ejr>/Ank<tm1.1Ejr> PMID:19257826
- Med31 (mediator complex subunit 31): Med31<l11Jus15>/Med31<l11Jus15> PMID:20347762
- Tbx15 (T-box 15): Tbx15<tm1Akis>/Tbx15<tm1Akis> PMID:15652702
- Csf1 (colony stimulating factor 1 (macrophage)): Csf1<op>/Csf1<op> PMID:16823860
- Phospho1 (phosphatase, orphan 1): Phospho1<m1Jlm>/Phospho1<m1Jlm> PMID:20684022
- Colgalt1 (collagen beta(1-O)galactosyltransferase 1): Colgalt1<fosse>/Colgalt1<fosse> PMID:29208648
- Fig4 (FIG4 phosphoinositide 5-phosphatase): Fig4<plt1>/Fig4<plt1> PMID:23623387
- Mut1293: Mut1293/Mut1293
- Nabp2 (nucleic acid binding protein 2): Nabp2<tm1.2Nfel>/Nabp2<tm1.2Nfel> PMID:22940690
- Tbx18 (T-box18): Tbx18<tm1Sev>/Tbx18<tm1.1Sev> PMID:22992803
- Phex (phosphate regulating endopeptidase homolog, X-linked): Phex<Pug>/Y PMID:17710565; Phex<Ska1>/Phex<+> PMID:12414538; Phex<Ska1>/Y PMID:12414538
- Pax1 (paired box 1): Pax1<tm2Neu>/Pax1<tm2Neu> PMID:10364424
- Ercc2 (excision repair cross-complementing rodent repair deficiency, complementation group 2): Ercc2<tm2(ERCC2)Jhjh>/Ercc2<tm2(ERCC2)Jhjh> PMID:9651581
- Asxl1 (ASXL transcriptional regulator 1): Asxl1<tm1.2Iaai>/Asxl1<tm1.2Iaai> PMID:24218140
- Bmp5 (bone morphogenetic protein 5): Bmp5<se-2OZb>/Bmp5<se-2OZb> PMID:1339316
- Twsg1 (twisted gastrulation BMP signaling modulator 1): Twsg1<tm1Ecan>/Twsg1<tm1Ecan> PMID:16934545
- Fgfr3 (fibroblast growth factor receptor 3): Fgfr3<tm1Cxd>/Fgfr3<tm1Cxd> PMID:9887329; Fgfr3<tm3Cxd>/Fgfr3<tm3Cxd> PMID:10587515; Fgfr3<tm5Cxd>/Fgfr3<tm5Cxd> PMID:11181569; 2 more
- Igf1 (insulin-like growth factor 1): Igf1<tm1Arge>/Igf1<tm1Arge> PMID:12591604
- Tiparp (TCDD-inducible poly(ADP-ribose) polymerase): Tiparp<Gt(ROSA)79Sor>/Tiparp<Gt(ROSA)79Sor> PMID:17143286
- Kif7 (kinesin family member 7): Kif7<dda>/Kif7<dda> PMID:23650387
- Mesp2 (mesoderm posterior 2): Mesp2<tm12Ysa>/Mesp2<tm12Ysa> PMID:18849530
- Gnptab (N-acetylglucosamine-1-phosphate transferase, alpha and beta subunits): Gnptab<tm1Kkol>/Gnptab<tm1Kkol> PMID:24127423; Gnptab<nym>/Gnptab<nym> PMID:25107912
- Clip2 (CAP-GLY domain containing linker protein 2): Clip2<tm1.1Gal>/Clip2<tm1.1Gal> PMID:12195424
- Tulp3 (TUB like protein 3): Tulp3<m1Kflj>/Tulp3<m1Kflj> PMID:30799240
- Slc4a4 (solute carrier family 4 (anion exchanger), member 4): Slc4a4<tm1.1Slin>/Slc4a4<tm1.1Slin> PMID:21228764
- Eif2ak3 (eukaryotic translation initiation factor 2 alpha kinase 3): Eif2ak3<tm1Drc>/Eif2ak3<tm1Drc> PMID:11997520
- Zfp950 (zinc finger protein 950): Zfp950<Gt(ROSA)76Sor>/Zfp950<Gt(ROSA)76Sor> PMID:17143286
- Sgpl1 (sphingosine phosphate lyase 1): Sgpl1<Gt(ROSA)78Sor>/Sgpl1<Gt(ROSA)78Sor> PMID:17143286
- Hspg2 (perlecan (heparan sulfate proteoglycan 2)): Hspg2<tm1Nid>/Hspg2<tm1Nid> PMID:10545953; Hspg2<tm1Ref>/Hspg2<tm1Ref> PMID:10579729; Hspg2<tm1Rdgr>/Hspg2<tm1Rdgr> PMID:17213231
- Eif4h (eukaryotic translation initiation factor 4H): Eif4h<Gt(Ex279)Byg>/Eif4h<Gt(Ex279)Byg> PMID:22234171
- Tapt1 (transmembrane anterior posterior transformation 1): Tapt1<L5Jcs1>/Tapt1<L5Jcs1> PMID:16024820
- Cebpb (CCAAT/enhancer binding protein beta): Cebpb<tm1Pfj>/Cebpb<tm1Pfj> PMID:19440205; Cebpb<tm1.1Acle>/Cebpb<+> PMID:19440205
- Wdr11 (WD repeat domain 11): Wdr11<Gt(Ayu21-KBW205)Imeg>/Wdr11<Gt(Ayu21-KBW205)Imeg> PMID:29263200
- Gusb (glucuronidase, beta): Gusb<mps>/Gusb<mps>; Gusb<mps>/Gusb<mps> PMID:2495302
- Mfsd12 (major facilitator superfamily domain containing 12): Mfsd12<gr>/Mfsd12<gr>
- Ccp110 (centriolar coiled coil protein 110): Ccp110<tm1.2Asw>/Ccp110<tm1.2Asw> PMID:26965371
- Gdf6 (growth differentiation factor 6): Gdf6<tm1Lex>/Gdf6<tm1Lex>
- Dnmt3b (DNA methyltransferase 3B): Dnmt3b<tm1.1Ics>/Dnmt3b<tm2.1Ics> PMID:20439742
- Adipoq (adiponectin, C1Q and collagen domain containing): Adipoq<tm1Ish>/Adipoq<tm1Ish> PMID:23684624
- Fbn2 (fibrillin 2): Fbn2<timon>/Fbn2<timon> PMID:29208648
- dup (dumpy-Oda): dup/dup
- Mir140 (microRNA 140): Mir140<tm1.1Asah>/Mir140<tm1.1Asah> PMID:20466812
- Hes7 (hes family bHLH transcription factor 7): Hes7<tm2.1Dihz>/Hes7<tm2.1Dihz> PMID:22326607; Hes7<tm1Kag>/Hes7<tm2.1Dihz> PMID:22326607; Hes7<tm3.1Dihz>/Hes7<tm3.1Dihz> PMID:22326607
- Mbtd1 (mbt domain containing 1): Mbtd1<tm1Homy>/Mbtd1<tm1Homy> PMID:21252303
- Il6st (interleukin 6 signal transducer): Il6st<tm1Kish>/Il6st<tm1Kish> PMID:14617570
- Ctsk (cathepsin K): Ctsk<tm1Ypl>/Ctsk<tm1Ypl> PMID:17210673
- mp107H: mp107H/mp107H PMID:27534441
- Nsdhl (NAD(P) dependent steroid dehydrogenase-like): Nsdhl<Bpa-3H>/Nsdhl<+> PMID:10369263; Nsdhl<Bpa-5H>/Nsdhl<+> PMID:10369263; Nsdhl<Bpa-6H>/Nsdhl<+> PMID:10369263
- Prg4 (proteoglycan 4 (megakaryocyte stimulating factor, articular superficial zone protein)): Prg4<tm2Mawa>/Prg4<tm2Mawa>
- Ednra (endothelin receptor type A): Ednra<tm1Ywa>/Ednra<tm1Ywa> PMID:9449664
- Man2b1 (mannosidase 2, alpha B1): Man2b1<tm1Psa>/Man2b1<tm1Psa> PMID:10400983
- Lmna (lamin A): Lmna<tm1Lgf>/Lmna<tm1Lgf> PMID:16862216; Lmna<tm1Lgf>/Lmna<tm1Stw> PMID:16862216
- B3glct (beta-3-glucosyltransferase): B3glct<tm1d(KOMP)Wtsi>/B3glct<tm1d(KOMP)Wtsi> PMID:31600785
- Wwox (WW domain-containing oxidoreductase): Wwox<tm1Ria>/Wwox<tm1Ria> PMID:18487609
- Bbs5 (Bardet-Biedl syndrome 5): Bbs5<tm1a(EUCOMM)Wtsi>/Bbs5<tm1a(EUCOMM)Wtsi> PMID:33560420; Bbs5<tm1a(EUCOMM)Wtsi>/Bbs5<+> PMID:33560420
- Slc13a4 (solute carrier family 13 (sodium/sulfate symporters), member 4): Slc13a4<tm1a(EUCOMM)Wtsi>/Slc13a4<tm1a(EUCOMM)Wtsi> PMID:26292834
- Crispld2 (cysteine-rich secretory protein LCCL domain containing 2): Crispld2<tm1Lex>/Crispld2<tm1Lex>

Phenotype: abnormal skeleton morphology
any structural anomaly of the bony framework of the body in vertebrates
Identifier: MP:0005508
Synonyms: abnormal bone/ skeleton; bone/ skeletal abnormalities
Parent terms: is a skeleton phenotype
Child terms with annotated genes: abnormal cartilage morphology (353); synostosis (11); abnormal skeleton development (467); abnormal axial skeleton morphology (1612); abnormal joint morphology (432); abnormal bone structure (1381); abnormal tendon morphology (32); abnormal ligament morphology (50); abnormal perichondrium morphology (3); abnormal appendicular skeleton morphology (938); increased skeletal tumor incidence (16); abnormal clitoral bone morphology (1); abnormal enthesis morphology (1); ectopic bone (10); hyperostosis (7)
